# Acteoside

Organism: Homo sapiens
Source: DSigDB
Evidence: ChEMBL activity

Targets (1):
- KDM4A (lysine demethylase 4A): Potency 17782.8 nM
